# Rh deficiency syndrome

Organism: Drosophila melanogaster
Source: Alliance of Genome Resources disease annotations
Evidence codes: IEA electronic annotation

A hemolytic anemia that is characterized by deficiency of Rh antigens, has material basis in homozygous or compound heterozygous mutation in the RHAG gene on chromosome 6p12.

Associated genes (1):
- Rh50 (Rh50): implicated via orthology, IEA based on RHAG (Hsa)

Identifier: DOID:0050641
Synonyms: RH-mod syndrome; RHN; Rh-null disease; RH-NULL HEMOLYTIC ANEMIA, REGULATOR TYPE; Rh-null, regulator type; Rh-null syndrome
Parent terms: is a syndrome; is a hemolytic anemia
